# regulation of interleukin-6 production

Organism: Canis lupus familiaris
Source: Gene Ontology annotations
Aspect: biological process
Evidence codes: IEA electronic annotation

Any process that modulates the frequency, rate, or extent of interleukin-6 production.

Genes annotated directly (2):
- AFAP1L2 (actin filament associated protein 1 like 2): involved in, IEA
- MAPKAPK2 (MAPK activated protein kinase 2): involved in, IEA

Further genes annotated to more specific terms (71):
INAVA WNT5A NLRC3 NOD2 MAPK13 TLR7 SELENOK LBP IL1RAP NMBR TSLP FOXJ1 DHX35 TRPV4 SELENOS SLAMF1 TLR3 PYCARD TNF LEP GHRL GBA1 SETD4 TLR1 POU2F2
NLRP12 ARHGEF2 F2RL1 CD84 DHX9 MYD88 SYT11 HMGB1 SPHK2 MAVS TLR9 GAS6 AIF1 C1QTNF3 BPI CARD9 IL6 TLR2 IL17F HAVCR2 NOS2 PTPN22 SYK ARRB2 TLR8
F2R EREG IL27RA HSPD1 IL16 IL1B IL10 IFNG C5AR2 TWIST1 RIPK2 TGFB1 SOCS5 NLRP10 NR1H4 TLR4 PLCG2 ISL1 IL6R AKIRIN2 IL17D

Identifier: GO:0032675
Synonyms: regulation of IL-6 production
Parent terms: is a regulation of cytokine production
Regulates: regulates interleukin-6 production
Child terms with annotated genes: negative regulation of interleukin-6 production (23); positive regulation of interleukin-6 production (50)
